EPHA7
Homo sapiens, Enrichr library BioPlex 2017

Set type: proteins that physically interact with the named protein or belong to its complex
Resource: http://bioplex.hms.harvard.edu/

Genes (31):
- AGAP1 (ArfGAP with GTPase domain, ankyrin repeat and PH domain 1)
- BCAM (basal cell adhesion molecule (Lutheran blood group))
- BORA (BORA aurora kinase A activator)
- CACNG2 (calcium voltage-gated channel auxiliary subunit gamma 2)
- CDC50B (cell division cycle 50 P4-ATPase accessory subunit B)
- EFNA5 (ephrin A5)
- EMC1 (ER membrane protein complex subunit 1)
- EPHA10 (EPH receptor A10)
- EPHA3 (EPH receptor A3)
- EPHA4 (EPH receptor A4)
- HSPA5 (heat shock protein family A (Hsp70) member 5)
- IARS2 (isoleucyl-tRNA synthetase 2, mitochondrial)
- IL17RB (interleukin 17 receptor B)
- IL17RC (interleukin 17 receptor C)
- LRRIQ1 (leucine rich repeats and IQ motif containing 1)
- MANSC1 (MANSC domain containing 1)
- MBLAC2 (metallo-beta-lactamase domain containing 2)
- MICA (MHC class I polypeptide-related sequence A)
- MRAP2 (melanocortin 2 receptor accessory protein 2)
- NID2 (nidogen 2)
- NPTX1 (neuronal pentraxin 1)
- OAF (out at first homolog)
- PC (pyruvate carboxylase)
- PICK1 (protein interacting with PRKCA 1)
- RAET1E (retinoic acid early transcript 1E)
- RPL23 (ribosomal protein L23)
- SMOC1 (SPARC related modular calcium binding 1)
- TMPRSS11B (transmembrane serine protease 11B)
- TMX1 (thioredoxin related transmembrane protein 1)
- TUBA4A (tubulin alpha 4a)
- WNT5A (Wnt family member 5A)
